LB996-RCC
Homo sapiens, Harmonizome dataset COSMIC Cell Line Gene Mutation Profiles

Set type: cell line
Association: gene-cell line associations by mutation of gene in cell line
Measurement: gene mutation by data aggregation

Genes (130):
- ACACB (acetyl-CoA carboxylase beta)
- AFG2A (AAA ATPase AFG2A)
- AFM (afamin)
- AKAP13 (A-kinase anchoring protein 13)
- ANKRD13A (ankyrin repeat domain 13A)
- ANKRD34A (ankyrin repeat domain 34A)
- ANKRD52 (ankyrin repeat domain 52)
- BCAR3 (BCAR3 adaptor protein, NSP family member)
- BEND6 (BEN domain containing 6)
- BRD3 (bromodomain containing 3)
- C5AR2 (complement C5a receptor 2)
- CAMSAP2 (calmodulin regulated spectrin associated protein family member 2)
- CBLN2 (cerebellin 2 precursor)
- CC2D2B (coiled-coil and C2 domain containing 2B)
- CCDC150 (coiled-coil domain containing 150)
- CCT8 (chaperonin containing TCP1 subunit 8)
- CDH23 (cadherin related 23)
- CEMIP (cell migration inducing hyaluronidase 1)
- CIRSR (corepressor of RBPJ and splicing regulator)
- CKMT1A (creatine kinase, mitochondrial 1A)
- CLEC3A (C-type lectin domain family 3 member A)
- CLVS2 (clavesin 2)
- CMYA5 (cardiomyopathy associated 5)
- CNTNAP2 (contactin associated protein 2)
- COG2 (component of oligomeric golgi complex 2)
- CYYR1 (cysteine and tyrosine rich 1)
- DCLK3 (doublecortin like kinase 3)
- DGKI (diacylglycerol kinase iota)
- DNAH5 (dynein axonemal heavy chain 5)
- DPF2 (double PHD fingers 2)
- EED (embryonic ectoderm development)
- EIF4A1 (eukaryotic translation initiation factor 4A1)
- EPB41L3 (erythrocyte membrane protein band 4.1 like 3)
- ERRFI1 (ERBB receptor feedback inhibitor 1)
- EXOC3L1 (exocyst complex component 3 like 1)
- FAM131B (family with sequence similarity 131 member B)
- FAM169A (family with sequence similarity 169 member A)
- FAM171A1 (family with sequence similarity 171 member A1)
- FANCI (FA complementation group I)
- FARP1 (FERM, ARH/RhoGEF and pleckstrin domain protein 1)
- FBXL3 (F-box and leucine rich repeat protein 3)
- FIGNL1 (fidgetin like 1)
- FNDC1 (fibronectin type III domain containing 1)
- FOXK2 (forkhead box K2)
- FRY (FRY microtubule binding protein)
- FYTTD1 (forty-two-three domain containing 1)
- GET3 (guided entry of tail-anchored proteins factor 3, ATPase)
- GPA33 (glycoprotein A33)
- GPC5 (glypican 5)
- GPR158 (G protein-coupled receptor 158)
- GRIK1 (glutamate ionotropic receptor kainate type subunit 1)
- GUCY1A2 (guanylate cyclase 1 soluble subunit alpha 2)
- HES4 (hes family bHLH transcription factor 4)
- HIPK1 (homeodomain interacting protein kinase 1)
- HLA-A (major histocompatibility complex, class I, A)
- HMCN1 (hemicentin 1)
- HMGXB3 (HMG-box containing 3)
- IL4I1 (interleukin 4 induced 1)
- INTS1 (integrator complex subunit 1)
- KCNC2 (potassium voltage-gated channel subfamily C member 2)
- KDM6A (lysine demethylase 6A)
- KIAA0586 (KIAA0586)
- KIDINS220 (kinase D interacting substrate 220)
- KMT2C (lysine methyltransferase 2C)
- LAMA5 (laminin subunit alpha 5)
- MDGA2 (MAM domain containing glycosylphosphatidylinositol anchor 2)
- MIOX (myo-inositol oxygenase)
- MLF1 (myeloid leukemia factor 1)
- MRAP2 (melanocortin 2 receptor accessory protein 2)
- MRPS22 (mitochondrial ribosomal protein S22)
- MTR (5-methyltetrahydrofolate-homocysteine methyltransferase)
- MUC12 (mucin 12, cell surface associated)
- NCOR1 (nuclear receptor corepressor 1)
- NF2 (NF2, moesin-ezrin-radixin like (MERLIN) tumor suppressor)
- NPC1 (NPC intracellular cholesterol transporter 1)
- NSUN5 (NOP2/Sun RNA methyltransferase 5)
- NWD2 (NACHT and WD repeat domain containing 2)
- OAZ1 (ornithine decarboxylase antizyme 1)
- OR51A7 (olfactory receptor family 51 subfamily A member 7)
- OR5AP2 (olfactory receptor family 5 subfamily AP member 2)
- OR7D2 (olfactory receptor family 7 subfamily D member 2)
- OR8K5 (olfactory receptor family 8 subfamily K member 5)
- OVOL2 (ovo like zinc finger 2)
- PANK4 (pantothenate kinase 4 (inactive))
- PATJ (PATJ crumbs cell polarity complex component)
- PCDHAC1 (protocadherin alpha subfamily C, 1)
- PECR (peroxisomal trans-2-enoyl-CoA reductase)
- PER1 (period circadian regulator 1)
- PLCH1 (phospholipase C eta 1)
- PMPCB (peptidase, mitochondrial processing subunit beta)
- PRSS3 (serine protease 3)
- PTPRJ (protein tyrosine phosphatase receptor type J)
- RBFA (ribosome binding factor A)
- REPIN1 (replication initiator 1)
- RNF141 (ring finger protein 141)
- ROR2 (ROR family WNT receptor 2)
- RYR3 (ryanodine receptor 3)
- SCN8A (sodium voltage-gated channel alpha subunit 8)
- SETD2 (SET domain containing 2, histone lysine methyltransferase)
- SHD (Src homology 2 domain containing transforming protein D)
- SIGLEC16 (sialic acid binding Ig like lectin 16 (gene/pseudogene))
- SIX4 (SIX homeobox 4)
- SLC17A2 (solute carrier family 17 member 2)
- SMAD5 (SMAD family member 5)
- SMARCD3 (SWI/SNF related BAF chromatin remodeling complex subunit D3)
- STAT2 (signal transducer and activator of transcription 2)
- TAF5 (TATA-box binding protein associated factor 5)
- TAMALIN (trafficking regulator and scaffold protein tamalin)
- TBCE (tubulin folding cofactor E)
- TBXT (T-box transcription factor T)
- TECPR2 (tectonin beta-propeller repeat containing 2)
- TMC1 (transmembrane channel like 1)
- TMEM65 (transmembrane protein 65)
- TRIM48 (tripartite motif containing 48)
- TRPT1 (tRNA phosphotransferase 1)
- TSC22D1 (TSC22 domain family member 1)
- UBR1 (ubiquitin protein ligase E3 component n-recognin 1)
- UGP2 (UDP-glucose pyrophosphorylase 2)
- UNK (unk zinc finger)
- URGCP (upregulator of cell proliferation)
- USP26 (ubiquitin specific peptidase 26)
- USP8 (ubiquitin specific peptidase 8)
- WDR18 (WD repeat domain 18)
- WDR33 (WD repeat domain 33)
- XRN2 (5'-3' exoribonuclease 2)
- ZFYVE28 (zinc finger FYVE-type containing 28)
- ZNF304 (zinc finger protein 304)
- ZNF532 (zinc finger protein 532)
- ZNF598 (zinc finger protein 598, E3 ubiquitin ligase)
- ZNF671 (zinc finger protein 671)
